maintenance of postsynaptic density structure
Sus scrofa, Gene Ontology annotations

A process which maintains the organization and the arrangement of proteins in the presynaptic density.

Identifier: GO:0099562
Parent terms: is a maintenance of postsynaptic specialization structure
Aspect: biological process
Evidence codes: IEA electronic annotation

Genes annotated directly: involved in, IEA (6):
DLG1, DLG2, MPP2, PRICKLE1, SHANK1, TANC2
